# ZKSCAN2 (zinc finger with KRAB and SCAN domains 2)

Organism: Homo sapiens
Source: ChEA3 tissue library, all tissues
Content: genes co-expressed with the factor in samples of this tissue

Co-expressed genes (300):
RP1-290F12.3, CBX5, KLHL23, DPYSL5, RP4-814D15.1, KRT18P24, MAGED4B, PHF21B, SETBP1, TNRC6A, KLHL9, MEX3A, MAP1B, MIB1, RBFOX2, NREP, MAP2, GPC2, CDH2, DCAF13P2, TTC3, DOK5, CHD7, PCDHB2, CRMP1,
FNBP1L, TCAF1, INA, TUBA1A, ROBO1, TUBB2B, GDAP1L1, FUT9, BRCA2, TUBB, MAP6, CKAP5, WASF1, TRIM24, IPO5, CLASP2, DCX, MFAP3, DYNC1I2, HSF2, KIF15, PFN2, RPRD1A, KIAA1549, NSD2,
NCAM1, CEP170, SPATA8, ENAH, KIF21A, SQLE, ZFP1, RIF1, AC011043.1, SRGAP3, SOX11, DPYSL4, GSTA4, GINS4, KIDINS220, PHIP, PGAP1, HNRNPDL, FZD3, ZNF618, SMARCAD1, CCNJ, TMEM89, PHF6, TTF2,
CDK5R1, ZFTA, TAOK1, NASP, JPT1, SALL2, RP3-403A15.5, TMPO, FXYD6, BCL9, PCDH19, RC3H1, SMARCC1, MYH10, ZNF776, CBX2, EIF4G2, MPPED2, ATAT1, SKIDA1, IGF2BP2, GAREM2, RP11-364B14.3, ZNF763, G3BP2,
CNTNAP2, PIK3R3, SLC38A8, UBAP1L, DPYSL2, MTCL3, ZC4H2, OBI1, FHOD3, GPRASP3, LRRC1, PAK5, POU2F1, IGF2BP1, ADGRB3, TMSB15A, TOP2A, CCDC184, ST8SIA2, CENPV, DRAXIN, ANKRD13B, MCM8, ZBTB8OSP1, AFDN,
CTTNBP2NL, ARL6IP1, MACROH2A2, MAPK6, DNM1P51, SBK1, KIF3A, IRGQ, FUBP1, RP11-15H20.8, NKAIN1, ITSN1, ELAVL3, HNRNPU, AP1G1, ZNF43, PJA1, LCMT2, CHRNA4, ZNF251, KIF5C, RP11-75A9.3, AC138744.2, LIN28B, PLXNA2,
PTPRG, MLLT11, KDM5B, FEZ1, ZNF84, ANK3, MAGED1, MAGEF1, EPHA7, DPYSL3, CTD-2192J16.17, CTD-3199J23.6, EBF3, TENM3, POU3F3, NIPSNAP1, EZH2, CAMSAP1, RP11-466G12.2, FAM171A2, NLN, RBSN, USP22, ZNF859P, RP11-382A20.3,
DTX3, ZNF25, PAFAH1B3, JAKMIP2, DCAF7, UBE3A, TUBB2A, RP4-682E18.1, FBXO5, SLC35F1, TMEM35A, CEP95, VANGL2, KIF1B, HASPIN, TCERG1, ELAVL2, ZNF418, SOX1, STOX2, RP11-768G7.1, FAM228A, KLHL31, RP11-536L3.4, GDAP1,
LRRN1, GPR173, RBBP4, CBX1, ELAVL4, HNRNPH3, CTD-2218G20.1, HSPE1P11, APC2, SMC3, CXADR, ITFG1, ZMYM4, NEO1, MYEF2, PTBP2, SKA2, TARDBP, TICRR, RAB9B, CENPE, ZNF423, RBM27, RUFY3, ZBTB39,
ADGRL3, ZNF704, PKIA, RCOR2, GLI2, GARIN5A, FDFT1, ASPM, PSIP1, RBM12B, STMN2, AGAP1, G2E3, ELOVL2, RP11-456N14.6, FLRT1, CELSR3, ZFP2, CFDP1, OTX2, AUTS2, ATAD5, HDAC2, GTF3C4, MAGED4,
ZNF608, ZNF532, VEZF1, ZNF24, CSNK2A1, UBXN2B, NOVA1, NRXN1, RANBP17, ARL17B, ZFHX4, FAM13C, WDR25, CDCA8, R3HCC1, LHX1, GLI3, NFYB, TNKS, SMARCE1, WDR47, MTCO3P11, ZNF714, SEPTIN3, DHX9,
MPHOSPH9, DCTN4, IGF2BP3, TECTA, BRD3, CNTFR, MTMR4, COCH, AC011043.2, AC011841.1, CCDC177, TMEM200C, NBPF1, ZNF738, YLPM1, IL17RD, SLITRK1, CYP51A1P2, GNG2, ZNF629, TET1, CDH4, HNRNPR, NUDT21, SASS6
